# negative regulation of adipose tissue development (GO:1904178)

Organism: Rattus norvegicus
Source: miEAA, GO Annotations indirect mature

microRNAs (8):
- rno-miR-138-5p
- rno-miR-140-5p
- rno-miR-200a-3p
- rno-miR-34a-5p
- rno-miR-7a-5p
- rno-miR-7b
- rno-miR-93-5p
- rno-miR-9a-5p
